Organism: Mus musculus
Source: MSigDB 2026.2.Mm, GO biological process

Members (24):
- Actn3 (actinin alpha 3)
- Cbfa2t3 (CBFA2/RUNX1 translocation partner 3)
- Ddit4 (DNA-damage-inducible transcript 4)
- Fbp1 (fructose bisphosphatase 1)
- Flcn (folliculin)
- Git1 (GIT ArfGAP 1)
- Hdac4 (histone deacetylase 4)
- Ier3 (immediate early response 3)
- Mir1a-1 (microRNA 1a-1)
- Mir1a-2 (microRNA 1a-2)
- Mtch2 (mitochondrial carrier 2)
- Myog (myogenin)
- Ncor1 (nuclear receptor co-repressor 1)
- Nupr1 (nuclear protein transcription regulator 1)
- Pfkfb1 (6-phosphofructo-2-kinase/fructose-2,6-biphosphatase 1)
- Ppara (peroxisome proliferator activated receptor alpha)
- Ppargc1a (peroxisome proliferative activated receptor, gamma, coactivator 1 alpha)
- Ppp2ca (protein phosphatase 2 (formerly 2A), catalytic subunit, alpha isoform)
- Prkaca (protein kinase, cAMP dependent, catalytic, alpha)
- Sirt6 (sirtuin 6)
- Slc4a1 (solute carrier family 4 (anion exchanger), member 1)
- Stat3 (signal transducer and activator of transcription 3)
- Tigar (Trp53 induced glycolysis regulatory phosphatase)
- Trim63 (tripartite motif-containing 63)

Gene list: GOBP_NEGATIVE_REGULATION_OF_NUCLEOTIDE_CATABOLIC_PROCESS
negative regulation of nucleotide catabolic process
Exact source: GO:0030812
